agammaglobulinemia 8A
Danio rerio, Alliance of Genome Resources disease annotations

An agammaglobulinemia that has material basis in heterozygous dominant-negative mutation in the TCF3 gene on chromosome 19p13.

Identifier: DOID:0081140
Synonyms: agammaglobulinemia 8A, autosomal dominant; agammaglobulinemia 8, autosomal dominant; agammaglobulinemia, autosomal dominant, due to TCF3 defect; AGM8A
Parent terms: is a autosomal dominant disease; is a Agammaglobulinemia 8
Evidence codes: IEA electronic annotation

Associated genes (2):
- tcf3a (transcription factor 3a): implicated via orthology, IEA based on TCF3 (Hsa)
- tcf3b (transcription factor 3b): implicated via orthology, IEA based on TCF3 (Hsa)
